GO term: succinate:proton symporter activity
Species: Bos taurus
Database: Gene Ontology annotations
Description: Enables the transfer of a solute or solutes from one side of a membrane to the other according to the reaction: succinate(out) + H+(out) = succinate(in) + H+(in).
Identifier: GO:0097434
Synonyms: succinate:hydrogen symporter activity
Parent terms: is a succinate transmembrane transporter activity; is a solute:proton symporter activity
Aspect: molecular function
Evidence codes: ISS sequence or structural similarity

Genes annotated directly (1):
- SLC16A1 (solute carrier family 16 member 1): enables, ISS
